Stem cell, Epithelium
Mus musculus, CellMarker 2.0

Cell Ontology: CL:0000034
Papers: Current best practices in single-cell RNA-seq analysis: a tutorial. Molecular systems biology 2019 (PMID 31217225) | Cell Lineage Tracing Identifies Hormone-Regulated and Wnt-Responsive Vaginal Epithelial Stem cell. Cell reports 2020 (PMID 32023462)
Tissue: Epithelium
Condition: normal

Marker genes (5):
- Axin2 (axin 2): experiment (PMID 32023462)
- Col17a1 (collagen, type XVII, alpha 1): experiment (PMID 32023462)
- Bmi1 (Bmi1 proto-oncogene, polycomb ring finger): experiment (PMID 32023462)
- Slc12a2 (solute carrier family 12, member 2): experiment (PMID 31217225)
- Ngfr (nerve growth factor receptor (TNFR superfamily, member 16)): experiment (PMID 32023462)
